Organism: Mus musculus (genes given as human orthologs)
Source: Harmonizome dataset WikiPathways Pathways 2014
Set type: pathway

Genes (129):
ADIPOQ, AGPAT2, AGRP, AGT, AHR, BMP1, BMP2, BMP3, BMP4, BORCS8, BSCL2, CEBPA, CEBPB, CFD, CISD1, CNTFR, CREB1, CSHL1, CTNNB1, CYP26A1, CYP26B1, DDIT3, DLK1, DVL1, E2F1,
E2F4, EBF1, EGR2, EPAS1, FABP4, FAS, FOXC2, FOXO1, FRZB, FZD1, GADD45A, GADD45B, GATA2, GATA3, GATA4, GDF10, HIF1A, HMGA1, HNF1A, ID3, IGF1, IL6, IL6ST, INS, IRS1,
IRS2, KLF15, KLF5, KLF6, KLF7, LEP, LIF, LIFR, LIPE, LMNA, LPIN1, LPIN2, LPIN3, LPL, MBNL1, MEF2A, MEF2B, MEF2C, MEF2D, MIF, MIXL1, NAMPT, NCOA1, NCOA2, NCOR1,
NCOR2, NDN, NR1H3, NR2F1, NR3C1, NRIP1, NSG1, OSM, PCK1, PCK2, PLIN1, PLIN2, PNPLA3, PPARA, PPARD, PPARG, PPARGC1A, PRLR, PTGIS, RARA, RB1, RBL1, RBL2, RETN, RORA,
RXRA, RXRG, SCD, SERPINE1, SFRP4, SLC2A4, SMAD3, SOCS1, SOCS3, SP1, SPOCK1, SREBF1, STAT1, STAT2, STAT3, STAT5A, STAT5B, STAT6, TGFB1, TLE3, TNF, TRIB3, TWIST1, UCP1, WNT1,
WNT10B, WNT5B, WWTR1, ZMPSTE24

Set: Adipogenesis genes(Mus musculus)
Link: http://www.wikipathways.org/instance/WP447_r73875
